Organism: Xenopus tropicalis
Source: Alliance of Genome Resources disease annotations
Evidence codes: IEA electronic annotation

Associated genes (1):
- rab3gap2 (RAB3 GTPase activating non-catalytic protein subunit 2): implicated via orthology, IEA based on RAB3GAP2 (Hsa)

Disease: Warburg micro syndrome 2
A Warburg micro syndrome that has material basis in autosomal recessive inheritance of homozygous or compound heterozygous mutation in the RAB3GAP2 gene on chromosome 1q41.
Identifier: DOID:0110717
Synonyms: MICRO SYNDROME 2; WARBM2
Parent terms: is a Warburg micro syndrome
